# METTL15

Organism: Homo sapiens
Source: miEAA, miRTarBase mature

microRNAs (23):
- hsa-miR-4735-5p
- hsa-miR-6728-3p
- hsa-miR-4753-3p
- hsa-miR-4659b-3p
- hsa-miR-141-5p
- hsa-miR-29a-3p
- hsa-miR-6836-3p
- hsa-miR-766-3p
- hsa-miR-4659a-3p
- hsa-miR-6809-3p
- hsa-miR-6516-3p
- hsa-miR-5001-3p
- hsa-miR-6791-3p
- hsa-miR-29c-3p
- hsa-miR-942-5p
- hsa-miR-6829-3p
- hsa-miR-29b-3p
- hsa-miR-4267
- hsa-miR-6875-3p
- hsa-miR-216b-5p
- hsa-miR-6778-3p
- hsa-miR-130b-5p
- hsa-miR-323a-3p
